Organism: Homo sapiens
Source: Enrichr library Jensen TISSUES
Set type: genes or proteins expressed in a tissue or cell type
Resource: http://tissues.jensenlab.org/

Genes (15):
- AMD1 (adenosylmethionine decarboxylase 1)
- DACH1 (dachshund family transcription factor 1)
- DCK (deoxycytidine kinase)
- DCTD (dCMP deaminase)
- DHFR (dihydrofolate reductase)
- H2AC17 (H2A clustered histone 17)
- NLRP4 (NLR family pyrin domain containing 4)
- RALGAPB (Ral GTPase activating protein non-catalytic subunit beta)
- SNORA66 (small nucleolar RNA, H/ACA box 66)
- TCN2 (transcobalamin 2)
- TOP1 (DNA topoisomerase I)
- TUT7 (terminal uridylyl transferase 7)
- TYMS (thymidylate synthetase)
- U7
- USP42 (ubiquitin specific peptidase 42)

Gene list: L-1210_cell
